# increased thymocyte number

Organism: Mus musculus (genes given as human orthologs)
Source: Harmonizome dataset MPO Gene-Phenotype Associations
Set type: phenotype
Association: gene-phenotype associations from phenotyping studies of knockout mice
Measurement: association by various assays depending on phenotype

greater than expected number of immature T cells located in the thymus (Mammalian Phenotype Ontology, MP_0000714)

Genes (25):
- BAX (BCL2 associated X, apoptosis regulator)
- CD3E (CD3 epsilon subunit of T-cell receptor complex)
- CD7 (CD7 molecule)
- CDK6 (cyclin dependent kinase 6)
- CDKN1B (cyclin dependent kinase inhibitor 1B)
- CORO1A (coronin 1A)
- E2F1 (E2F transcription factor 1)
- FOXN1 (forkhead box N1)
- GADD45A (growth arrest and DNA damage inducible alpha)
- GNAI2 (G protein subunit alpha i2)
- KLF13 (KLF transcription factor 13)
- NFKBIA (NFKB inhibitor alpha)
- PAG1 (phosphoprotein membrane anchor with glycosphingolipid microdomains 1)
- PTCRA (pre T cell antigen receptor alpha)
- RAG2 (recombination activating 2)
- RNF168 (ring finger protein 168)
- RUVBL2 (RuvB like AAA ATPase 2)
- STK4 (serine/threonine kinase 4)
- SYK (spleen associated tyrosine kinase)
- TBATA (thymus, brain and testes associated)
- TET2 (tet methylcytosine dioxygenase 2)
- TNFRSF25 (TNF receptor superfamily member 25)
- TNFRSF8 (TNF receptor superfamily member 8)
- VAV1 (vav guanine nucleotide exchange factor 1)
- ZEB1 (zinc finger E-box binding homeobox 1)

Link: http://www.informatics.jax.org/searches/Phat.cgi?id=MP:0000714
